# heparan sulfate N-sulfotransferase activity

Organism: Gallus gallus
Source: Gene Ontology annotations
Aspect: molecular function
Evidence codes: IBA biological aspect of ancestor; IEA electronic annotation

Catalysis of the reaction: 3'-phosphoadenylyl sulfate + alpha-D-glucosaminyl-[heparan sulfate](n) = adenosine 3',5'-bisphosphate + 2 H+ + N-sulfo-alpha-D-glucosaminyl-[heparan sulfate](n).

Genes annotated directly: enables, IEA; IBA (4):
NDST3, NDST4, NDST2, NDST1

Identifier: GO:0015016
Synonyms: [heparan sulfate]-glucosamine N-sulfotransferase activity; [heparan sulphate]-glucosamine N-sulphotransferase activity; desulfoheparin sulfotransferase activity; heparin-glucosamine N-sulfotransferase activity; heparitin N-sulfotransferase activity; heparitin N-sulphotransferase activity
Parent terms: is a heparan sulfate sulfotransferase activity
